GO term: paracellular transport
Species: Gallus gallus
Database: Gene Ontology annotations
Description: The directed movement of substance through the space in between adjacent cells, rather than through the cells themselves.
Identifier: GO:0160184
Parent terms: is a transport
Aspect: biological process
Evidence codes: IBA biological aspect of ancestor; IEA electronic annotation

Genes annotated directly (6):
- CLDN10 (claudin 10): involved in, IBA
- LOC427973 (claudin-8): involved in, IBA
- CLDN2 (claudin 2): involved in, IBA; IEA
- CLDN16 (claudin 16): involved in, IBA; IEA
- CLDN19 (claudin 19): involved in, IBA; IEA
- CLDN9 (claudin 9): involved in, IBA
